# hyaloid vascular plexus regression

Organism: Canis lupus familiaris
Source: Gene Ontology annotations
Aspect: biological process
Evidence codes: IEA electronic annotation; ISS sequence or structural similarity

The developmental process in which the hyaloid vascular plexus is destroyed as a part of its normal progression.

Genes annotated directly (5):
- OPN5 (opsin 5): involved in, IEA
- SLC6A3 (solute carrier family 6 member 3): involved in, IEA
- OPN4 (opsin 4): involved in, IEA
- DRD2 (dopamine receptor D2): involved in, IEA; ISS
- TH (tyrosine hydroxylase): involved in, IEA; ISS

Identifier: GO:1990384
Parent terms: is a anatomical structure regression; part of camera-type eye development
